fatty acid elongation (GO:0030497)
Caenorhabditis elegans, WormEnrichr library GO Biological Process AutoRIF

Set type: genes linked to the term through PubMed papers that mention both

Genes (26):
daf-12, daf-16, daf-18, daf-2, elo-1, elo-2, elo-5, elo-6, fat-2, fat-6, fat-7, nhr-49, nhr-80, nhx-2, par-5, pbs-3, pbs-6, pept-1, rpn-10, rpn-6.1, rpn-7, rpn-9, rpt-6, sbp-1, T12G3.6,
tcer-1
